# regulation of defecation (GO:2000292)

Organism: Caenorhabditis elegans
Source: WormEnrichr library GO Biological Process AutoRIF Predicted zscore
Set type: genes predicted for the term from their co-expression with genes already linked to it

Genes (200):
aat-5, abts-3, ace-2, acy-3, aex-3, aldo-1, ampd-1, atgp-1, atln-2, bam-2, bar-1, C14A4.12, C26D10.6, C34F6.10, cah-3, cal-4, camt-1, catp-7, ccb-1, cccp-1, cdka-1, ceh-18, cest-26, ckr-2, clip-1,
cpna-1, cpna-5, daf-5, deb-1, dgk-1, dgk-5, DH11.5, dlk-1, dmsr-1, dmsr-8, dnbp-1, dop-5, dpf-1, dyc-1, dyn-1, egl-10, egl-15, egl-19, egl-8, eps-8, F07A11.4, F21D12.3, F28E10.1, F32B5.7, F46G10.2,
F49E2.2, fbl-1, fbxl-4, flp-18, frm-3, fut-8, gar-2, gbb-1, gbb-2, gcy-28, gei-1, gfrl-1, glt-4, got-1.2, gpa-7, gpcp-1, H10E21.5, H11E01.3, hda-4, hif-1, hir-1, hlh-30, ida-1, ifb-2, ifp-1,
ilcr-1, inx-1, itx-1, jnk-1, jph-1, K03A11.5, K05F1.6, kcc-2, kcnl-1, kin-1, kin-2, kin-29, kin-36, klp-4, kvs-5, lec-3, lev-10, lgc-39, lgc-50, lim-9, lin-14, lin-18, lin-2, madf-9, marc-5,
mca-2, mca-3, mct-4, mef-2, mfsd-6, mgl-2, mpz-1, mrp-1, ncr-1, ncs-2, ncx-2, ncx-4, nep-11, nep-2, nep-21, nep-26, nfki-1, nhr-1, nhr-88, nkb-3, nlg-1, nlp-13, nlp-14, nrfl-1, nrsn-1,
nrx-1, nssp-70, pat-12, pat-2, pde-1, pde-4, pde-6, pdfr-1, pes-7, pitp-1, plc-1, ptl-1, qui-1, R07E3.1, ras-1, rgs-6, rhgf-1, rig-6, rpy-1, rskn-2, saeg-1, seb-3, sem-4, shl-1, sipa-1,
slo-1, slo-2, snf-3, soc-2, spv-1, srr-4, T12A7.2, T13H5.1, T19D12.6, T23F2.2, T28D6.4, tax-6, tmc-1, tmem-24, tom-1, tpa-1, trak-1, trk-1, twk-8, unc-1, unc-10, unc-103, unc-104, unc-13, unc-14,
unc-18, unc-2, unc-36, unc-43, unc-49, unc-53, unc-58, unc-64, unc-7, unc-73, unc-79, unc-80, unc-82, unc-9, vha-20, vha-5, VM106R.1, wdr-62, xbx-5, Y43E12A.2, ZC190.4, ZC581.9, zfh-2, ZK265.7, zyx-1
